Organism: Homo sapiens
Source: miEAA, miRPathDB Reactome mature

microRNAs (5):
- hsa-miR-1911-5p
- hsa-miR-4700-3p
- hsa-miR-615-3p
- hsa-miR-92a-1-5p
- hsa-miR-92a-3p

microRNA set: Mitotic Telophase/Cytokinesis
